# negative regulation of keratinocyte differentiation (GO:0045617)

Organism: Mus musculus
Source: miEAA, GO Annotations indirect mature

microRNAs (32):
mmu-miR-1191a, mmu-miR-1192, mmu-miR-137-3p, mmu-miR-141-3p, mmu-miR-145a-5p, mmu-miR-181a-5p, mmu-miR-1948-3p, mmu-miR-199a-5p, mmu-miR-200a-3p, mmu-miR-203-3p, mmu-miR-20a-5p, mmu-miR-2136, mmu-miR-214-3p, mmu-miR-23a-3p, mmu-miR-23b-3p, mmu-miR-26a-5p, mmu-miR-3061-3p, mmu-miR-31-5p, mmu-miR-329-3p, mmu-miR-335-3p, mmu-miR-362-3p, mmu-miR-466d-5p, mmu-miR-466i-3p, mmu-miR-466i-5p, mmu-miR-466k,
mmu-miR-466l-5p, mmu-miR-495-3p, mmu-miR-615-5p, mmu-miR-684, mmu-miR-694, mmu-miR-712-5p, mmu-miR-92a-3p
